microRNA set: Hippocampus
Species: Rattus norvegicus
Database: miEAA, miRWalk Organs mature

microRNAs (2):
rno-miR-141-3p, rno-miR-21-5p
